Cell type: Stem cell, Blood vessel
Species: Mus musculus
Database: CellMarker 2.0
Cell Ontology: CL:0000034
Papers: BVES Regulates Intestinal Stem Cell Programs and Intestinal Crypt Viability after Radiation. Stem cells (Dayton, Ohio) 2016 (PMID 26891025) | Endothelial to mesenchymal transition contributes to nicotine-induced atherosclerosis. Theranostics 2020 (PMID 32373212) | Efficacy and limitations of senolysis in atherosclerosis. Cardiovascular research 2021 (PMID 34142149)
Tissue: Blood vessel
Condition: normal

Marker genes (7):
- Nanog (Nanog homeobox): experiment (PMID 32373212)
- Sox2 (SRY (sex determining region Y)-box 2): experiment (PMID 32373212)
- Lgr5 (leucine rich repeat containing G protein coupled receptor 5): experiment (PMID 26891025)
- Cd44 (CD44 antigen): experiment (PMID 32373212)
- Pou5f1 (POU domain, class 5, transcription factor 1): reported as Oct4; experiment (PMID 32373212)
- Ly6a (lymphocyte antigen 6 family member A): reported as Sca-1; experiment (PMID 34142149)
- Bmi1 (Bmi1 proto-oncogene, polycomb ring finger): experiment (PMID 32373212)
